# PMC5859839 F11

Organism: Homo sapiens
Source: Enrichr library PFOCR Pathways 2023
Set type: genes read from a pathway figure of a published paper
Resource: https://pfocr.wikipathways.org/

Genes (57):
- FOS (Fos proto-oncogene, AP-1 transcription factor subunit)
- MAPK10 (mitogen-activated protein kinase 10)
- CXCL2 (C-X-C motif chemokine ligand 2)
- SI (sucrase-isomaltase)
- BAX (BCL2 associated X, apoptosis regulator)
- IRF1 (interferon regulatory factor 1)
- HK2 (hexokinase 2)
- CXCL1 (C-X-C motif chemokine ligand 1)
- CHUK (component of inhibitor of nuclear factor kappa B kinase complex)
- RELA (RELA proto-oncogene, NF-kB subunit)
- NOS3 (nitric oxide synthase 3)
- SELE (selectin E)
- CHRM2 (cholinergic receptor muscarinic 2)
- IL1B (interleukin 1 beta)
- PLAU (plasminogen activator, urokinase)
- TNF (tumor necrosis factor)
- EGFR (epidermal growth factor receptor)
- IFNG (interferon gamma)
- SIRT1 (sirtuin 1)
- EGF (epidermal growth factor)
- CDK1 (cyclin dependent kinase 1)
- PRKCA (protein kinase C alpha)
- PTEN (phosphatase and tensin homolog)
- KDR (kinase insert domain receptor)
- PPP3CA (protein phosphatase 3 catalytic subunit alpha)
- MAPK14 (mitogen-activated protein kinase 14)
- IGFBP3 (insulin like growth factor binding protein 3)
- NOS2 (nitric oxide synthase 2)
- BCL2 (BCL2 apoptosis regulator)
- IL4 (interleukin 4)
- ACACA (acetyl-CoA carboxylase alpha)
- CCL12
- RAF1 (Raf-1 proto-oncogene, serine/threonine kinase)
- MMP2 (matrix metallopeptidase 2)
- CCL2 (C-C motif chemokine ligand 2)
- HSP90AB1 (heat shock protein 90 alpha family class B member 1)
- NFKBIA (NFKB inhibitor alpha)
- IL6 (interleukin 6)
- JUN (Jun proto-oncogene, AP-1 transcription factor subunit)
- ERBB2 (erb-b2 receptor tyrosine kinase 2)
- MMP3 (matrix metallopeptidase 3)
- CAT (catalase)
- SPP1 (secreted phosphoprotein 1)
- INSR (insulin receptor)
- PDGFB (platelet derived growth factor subunit B)
- ELK1 (ETS transcription factor ELK1)
- ESR2 (estrogen receptor 2)
- ADRA1A (adrenoceptor alpha 1A)
- PTGS2 (prostaglandin-endoperoxide synthase 2)
- IL10 (interleukin 10)
- MTOR (mechanistic target of rapamycin kinase)
- IL2 (interleukin 2)
- ESR1 (estrogen receptor 1)
- SLC2A4 (solute carrier family 2 member 4)
- HSP90AA1 (heat shock protein 90 alpha family class A member 1)
- PRKCB (protein kinase C beta)
- RXRA (retinoid X receptor alpha)

Study: PMC5859839
